GO term: cellular response to caloric restriction
Species: Caenorhabditis elegans
Database: Gene Ontology annotations
Description: Any process that results in a change in state or activity of a cell or an organism (in terms of movement, secretion, enzyme production, gene expression, etc.) as a result of a of caloric restriction, insufficient food energy intake.
Identifier: GO:0061433
Parent terms: is a cellular response to stress; is a response to caloric restriction
Aspect: biological process
Evidence codes: IMP mutant phenotype

Genes annotated directly (1):
- hif-1 (Hypoxia-inducible factor 1;PAS domain-containing protein): involved in, IMP PMID:19461873
